negative regulation of citrulline biosynthetic process
Rattus norvegicus, Gene Ontology annotations

Any process that stops, prevents or reduces the frequency, rate or extent of citrulline biosynthetic process.

Identifier: GO:1903249
Synonyms: down regulation of citrulline anabolism; down regulation of citrulline biosynthesis; down regulation of citrulline biosynthetic process; down regulation of citrulline formation; down regulation of citrulline synthesis; down-regulation of citrulline anabolism
Parent terms: is a negative regulation of small molecule metabolic process; is a regulation of citrulline biosynthetic process; is a negative regulation of amino acid biosynthetic process
Regulates: negatively regulates L-citrulline biosynthetic process
Aspect: biological process
Evidence codes: IEA electronic annotation; ISO sequence orthology

Genes annotated directly (1):
- Atp2b4 (ATPase plasma membrane Ca2+ transporting 4): involved in, IEA; ISO
